increased circulating homocitrulline level
Mus musculus, Mouse Genome Informatics, Mammalian Phenotype annotations of single-gene genotypes

increase in the amount per unit of blood of homocitrulline, an amino acid and a metabolite of ornithine in mammalian metabolism

Identifier: MP:0030745
Synonyms: increased plasma homocitrulline level; increased serum homocitrulline level
Parent terms: is a increased circulating amino acid level; is a abnormal circulating homocitrulline level

Genes whose perturbation gives this phenotype (1):
- Ndufs4 (NADH:ubiquinone oxidoreductase core subunit S4): Ndufs4<fky>/Ndufs4<fky> PMID:22535952
